Organism: Homo sapiens
Source: Enrichr library BioPlex 2017
Set type: proteins that physically interact with the named protein or belong to its complex
Resource: http://bioplex.hms.harvard.edu/

Genes (36):
- CELSR2 (cadherin EGF LAG seven-pass G-type receptor 2)
- ZBTB33 (zinc finger and BTB domain containing 33)
- ZNF511 (zinc finger protein 511)
- TERF2 (telomeric repeat binding factor 2)
- FZD3 (frizzled class receptor 3)
- PCDH7 (protocadherin 7)
- XAGE1B (X antigen family member 1B)
- MDM2 (MDM2 proto-oncogene)
- ZNF574 (zinc finger protein 574)
- FREM2 (FRAS1 related extracellular matrix 2)
- CELSR3 (cadherin EGF LAG seven-pass G-type receptor 3)
- HSPA14 (heat shock protein family A (Hsp70) member 14)
- ZNF446 (zinc finger protein 446)
- THAP12 (THAP domain containing 12)
- FAT3 (FAT atypical cadherin 3)
- DCAF1 (DDB1 and CUL4 associated factor 1)
- ZMYM1 (zinc finger MYM-type containing 1)
- E4F1 (E4F transcription factor 1)
- ZNG1A (Zn regulated GTPase metalloprotein activator 1A)
- DCHS1 (dachsous cadherin-related 1)
- CELSR1 (cadherin EGF LAG seven-pass G-type receptor 1)
- PCDHGC3 (protocadherin gamma subfamily C, 3)
- SRRM2 (serine/arginine repetitive matrix 2)
- ZNF496 (zinc finger protein 496)
- FAT1 (FAT atypical cadherin 1)
- CHD8 (chromodomain helicase DNA binding protein 8)
- TUBB3 (tubulin beta 3 class III)
- ZBTB10 (zinc finger and BTB domain containing 10)
- FAT4 (FAT atypical cadherin 4)
- TERF2IP (TERF2 interacting protein)
- HIRA (histone cell cycle regulator)
- ZC3H11A (zinc finger CCCH-type containing 11A)
- FRAS1 (Fraser extracellular matrix complex subunit 1)
- CABIN1 (calcineurin binding protein 1)
- ADGRV1 (adhesion G protein-coupled receptor V1)
- WDR45 (WD repeat domain 45)

Gene list: XAGE1A
